Set: COPI vesicle coat
Species: Homo sapiens
Database: Harmonizome dataset GO Cellular Component Annotations 2025
Description: One of two multimeric complexes that forms a membrane vesicle coat. The mammalian COPI subunits are called alpha-, beta-, beta'-, gamma-, delta-, epsilon- and zeta-COP. Vesicles with COPI coats are found associated with Golgi membranes at steady state. (Gene Ontology, GO_0030126)
Link: http://amigo.geneontology.org/amigo/term/GO:0030126
Set type: cellular component
Association: gene-cellular component associations from curated gene annotations
Measurement: association by literature curation

Genes (13):
ARCN1, COPA, COPB1, COPB2, COPE, COPG1, COPG2, COPZ1, COPZ2, DIPK2A, SCYL1, TMED3, TMED7
